# PMC4440643-pcbi.1004269.s001.xls-DM TCGA ER-Unnamed 7 DMPK

Organism: Homo sapiens
Source: Enrichr library Rummagene kinases
Set type: gene sets mined from supplementary tables of open-access papers
Resource: https://rummagene.com/

Genes (242):
AHR, AIRE, ALX4, AR, ARID5B, ARNT, ATF1, ATF3, ATF4, ATF6, BACH1, BACH2, BPTF, BRCA1, CCDC6, CDC5L, CDX1, CDX2, CEBPA, CEBPB, CEBPD, CEBPG, CEBPZ, CREB1, CRX,
DBP, DDIT3, DEAF1, DR1, E2F1, E4F1, EBF1, EGR1, EGR2, EGR3, EGR4, ELF1, ELF2, ELF5, ELK1, ELK4, EN1, ESR1, ESRRA, ETS1, ETS2, FOS, FOXA2, FOXC1, FOXD1,
FOXD3, FOXF2, FOXI1, FOXJ1, FOXJ2, FOXL1, FOXM1, FOXN1, FOXO1, FOXO3, FOXO4, FOXP1, FOXP3, FOXQ1, GABPA, GATA1, GATA2, GATA3, GATA4, GATA6, GFI1, GFI1B, GLI1, GUCY2D, GZF1,
HAND1, HES1, HIC1, HIF1A, HINFP, HLF, HMGA1, HMGB1, HMX1, HNF1A, HNF1B, HNF4A, HOXA3, HOXA4, HOXA7, HOXA9, HSF1, HSF2, ID1, IKZF1, IL6, IRF1, IRF2, IRF7, IRF8,
JUN, KLF12, KLF4, LEF1, LHX3, LMO2, MAF, MAFB, MAX, MAZ, MECOM, MEF2A, MEIS1, MSX1, MTF1, MYB, MYCN, MYF5, MYOD1, MYOG, MZF1, NANOG, NANOGP1, NANOGP8, NFATC1,
NFE2, NFE2L1, NFE2L2, NFIA, NFIL3, NFKB1, NFYA, NHLH1, NKX2-1, NKX2-2, NKX2-5, NKX3-1, NKX3-2, NKX6-1, NKX6-2, NOBOX, NR1H2, NR1H4, NR1I2, NR2F1, NR2F2, NR3C1, ONECUT2, OTX1, PATZ1,
PAX1, PAX2, PAX3, PAX4, PAX5, PAX6, PAX8, PAX9, PBX1, PDX1, PEBP1, PGR, PHF5A, PITX2, PLXNA2, POU1F1, POU2F1, POU3F2, POU5F1, POU5F1B, POU6F1, PPARA, PPARG, PRDM1, PTEN,
PTF1A, RBPJ, REL, RELA, REST, RFX1, RORA, RREB1, RUNX1, RUNX2, SF1, SMAD1, SMAD3, SMAD4, SOAT1, SOX1, SOX17, SOX5, SOX9, SP1, SP3, SPZ1, SREBF1, SRF, SRY,
STAT1, STAT3, STAT4, STAT5A, STAT5B, STAT6, TAL1, TBP, TBX5, TCF12, TCF3, TCF4, TEAD2, TEF, TFAP2A, TFAP2C, TFAP4, TFCP2, TFE3, TLX2, TNFRSF25, TP53, TRIM63, UBP1, USF1,
VSX2, WT1, XBP1, YY1, ZBTB14, ZBTB16, ZBTB18, ZBTB6, ZEB1, ZIC1, ZIC2, ZIC3, ZNF143, ZNF219, ZNF384, ZNF423, ZNF628

Study: PMC4440643
